NFYC (nuclear transcription factor Y subunit gamma)
Homo sapiens, TFLink, small-scale evidence

Targets (15):
- CCND2 (cyclin D2): inferred by curator [TRRUST]; PMID 29087512, 9339900
- CDKN1B (cyclin dependent kinase inhibitor 1B): chromatin immunoprecipitation assay, inferred by curator [GTRD, TRRUST]; PMID 27924024, 29087512, 15064717
- FXR2 (FMR1 autosomal homolog 2): chromatin immunoprecipitation assay, inferred by curator [GTRD, TRRUST]; PMID 16886907, 29087512, 27924024
- FOS (Fos proto-oncogene, AP-1 transcription factor subunit): inferred by curator [TRRUST]; PMID 23595228, 29087512
- SOX18 (SRY-box transcription factor 18): inferred by curator [TRRUST]; PMID 18496767, 29087512
- SOX3 (SRY-box transcription factor 3): inferred by curator [TRRUST]; PMID 19799567, 29087512
- GFI1B (growth factor independent 1B transcriptional repressor): chromatin immunoprecipitation assay, inferred by curator [GTRD, TRRUST]; PMID 19965638, 29087512, 27924024
- ABCB1 (ATP binding cassette subfamily B member 1): chromatin immunoprecipitation assay, inferred by curator [GTRD, TRRUST]; PMID 18234965, 29087512, 27924024
- FASN (fatty acid synthase): chromatin immunoprecipitation assay, inferred by curator [GTRD, TRRUST]; PMID 29087512, 27924024, 9261184
- LPIN1 (lipin 1): inferred by curator [TRRUST]; PMID 29087512, 19553673
- FAS (Fas cell surface death receptor): inferred by curator [TRRUST]; PMID 29087512, 9261184
- H1-5 (H1.5 linker histone, cluster member): chromatin immunoprecipitation assay, inferred by curator [FANTOM4_via_DoRothEA, GTRD]; PMID 20211142, 27924024, 2620829
- HOXB7 (homeobox B7): chromatin immunoprecipitation assay, inferred by curator [GTRD, TRRUST]; PMID 29087512, 27924024, 12697323
- FDPS (farnesyl diphosphate synthase): chromatin immunoprecipitation assay, inferred by curator [GTRD, TRRUST]; PMID 20450493, 29087512, 27924024
- HBB (hemoglobin subunit beta): inferred by curator [TRRUST]; PMID 29087512, 15833715
